Compounds and their targets, DrugCentral
Organism: Hepatitis C virus subtype 1b

grazoprevir: NS3 protease (NS3; pIC50 10.15; unclassified)
telaprevir: NS3 protease (NS3; pKi 7.09; unclassified)
